GO term: commitment complex
Species: Candidozyma auris
Database: Gene Ontology annotations
Description: A spliceosomal complex that is formed by association of the U1 snRNP with the 5' splice site of an unspliced intron in an RNA transcript.
Identifier: GO:0000243
Parent terms: is a U2-type spliceosomal complex
Aspect: cellular component
Evidence codes: IEA electronic annotation

Genes annotated directly (1):
- B9J08_004495: part of, IEA
